actin-myosin filament sliding
Mus musculus, Gene Ontology annotations

The sliding movement of actin thin filaments and myosin thick filaments past each other.

Identifier: GO:0033275
Parent terms: is a actin-mediated cell contraction
Child terms with annotated genes: muscle filament sliding (12)
Aspect: biological process
Evidence codes: IBA biological aspect of ancestor; IEA electronic annotation; ISO sequence orthology

Genes annotated directly (2):
- Myo9b (myosin IXb): acts upstream of or within, ISO
- Actc1 (actin, alpha, cardiac muscle 1): involved in, IBA; IEA; ISO

Further genes annotated to more specific terms (12):
Myh6 Myh7 Myh8 Myl1 Myl3 Myl4 Myl6 Myl6b Tnnc1 Tnni3 Tnnt2 Tpm1
